Organism: Homo sapiens
Source: Alliance of Genome Resources disease annotations
Evidence codes: IAGP association of genotype and phenotype

Associated genes (1):
- GON4L (gon-4 like): implicated, IAGP

Disease: Li-Takada-Miyake syndrome
An autosomal recessive intellectual developmental disorder characterized by prenatal-onset growth impairment, developmental delay, mild intellectual disability, speech impairment, progressive and disproportionate microcephaly or small head, facial asymmetry, congenital heart anomaly, and brain structure abnormalities that has material basis in homozygous mutation in the GON4L gene on chromosome 1q22.
Identifier: DOID:0070801
Synonyms: GON4L-related disorder; LTMS
Parent terms: is a autosomal recessive intellectual developmental disorder; is a microcephaly; is a congenital heart disease; is a language disorder
